Factor: NR2F2 (nuclear receptor subfamily 2 group F member 2)
Species: Homo sapiens
Database: ChIP-Atlas target genes
Method: ChIP-seq peaks within 1 kb of the transcription start site, averaged over public experiments; at most 1,000 genes are listed

Genes ranked by mean peak score (1000):
TMEM9, GFER, HUS1, TOMM40, RBKS, BABAM2, DUS1L, SLC45A4, MPV17L2, TRMT2A, RANBP1, SKIC2, NELFE, SMARCD2, MTRNR2L2, PMPCB, CCDC174, FASTKD1, INTS4, CNOT2, USP37, CNOT9, ALKBH7, ANKRD28, ATP11A,
TAF6L, NR2C1, TMED10, MRPS30, MTRNR2L8, IBTK, BAZ1B, NSUN5, ZNF219, U2SURP, GPR108, PPM1H, PCGF3, UPF3A, IQANK1, SACK1H, KMT5A, ZGPAT, ARFRP1, CD55, ARNT, TIMMDC1, MRPS28, SLC25A6, NDUFS6,
FCHO2, DYNLT4, TOMM70, LNP1, ACP4, ITFG2, EPS8, TBP, PPP1R12B, CCDC146, SNRPA, ACTMAP, PSMB1, SDHAF1, SRCAP, LOC730183, ATP5MC3, TBC1D22A, ZNF44, CCN2, NOL7, SWI5, GOLGA2, CAND1, PRPF40A,
TRIP12, FBXO36, NR2C2, GREB1, NCLN, GMNN, TPD52L1, TMEM248, SCAP, TTI1, RPRD1B, CST6, AASS, ITGB2, SGTA, CCNT2, EXOSC4, ARL6IP6, MRPL4, YIF1B, CHPT1, RPL32, AKAP1, PPIP5K2, GIN1,
TOGARAM1, KLHL28, ZNF446, FRA10AC1, SHPRH, ZNF764, SZT2, MED8, SP2, ZNF263, PDE8A, FAM13A, SH2B1, GPATCH8, SERPINE1, PAM16, ATP10D, PTP4A2, WDR7, REXO4, TRAPPC10, HSPE1-MOB4, HSPE1, HSPD1, SEC24C,
INTS9, HMBOX1, SLC26A1, RNF121, LOC100133315, NEK2, PPP1R11, UBR4, SMARCA5, PARL, CCDC59, IST1, ZNF165, EBAG9, PRR3, GNL1, TARS1, CFAP69, DLC1, POLD3, N4BP2, RPS3A, ANXA9, TSLIG2, BTBD19,
PRDM10, COXFA4, GOT1, KRT8, PDZK1, CAPS2, HPN, CRIP2, C6orf89, ARMH3, CCDC71, MACROD1, SLC11A2, COQ7, TPRA1, SMIM12, IKBKG, BSDC1, C9orf85, ABHD17B, CYP4V2, SRI, MFSD8, ABHD18, RFC5,
SKIDA1, LYSMD4, BATF, VTN, IDH1, ZSWIM3, ACOT8, TAF2, UQCC6, RNF20, ADARB1, PMS2, AIMP2, ARPP19, IL11RA, EEF1B2, NDUFS1, CYB5R4, LMBRD1, CRNKL1, CFAP61, RGS9, RELT, C1orf174, RGPD2,
RGPD1, PNKD, HDAC7, C1QTNF6, SELENOI, ADGRF3, RIMOC1, RNF223, MYL12A, TSPAN14, ARFGEF2, SACK1A, GATD3B, GATD3, ATP6V0A4, MYADM, CCRL2, VAMP5, SLC41A2, CSTF1, AURKA, CIB3, B4GALT4, SULF2, SLC25A36,
MBD6, ABRACL, MGST2, RBM6, TBC1D30, NCOA4, PFDN4, SMIM5, PDE4C, PAK4, SLC1A5, HIKESHI, SYT12, ECH1, SOD2, WTAP, ZCWPW2, AZI2, SETX, UBE2M, PYM1, APOB, CCN5, SIKE1, GNS,
TFF1, GRK2, STX16, SAP18, GFOD1, SMPD1, C3, SEPTIN9, ZNF687, MAFG, OVOL2, ZC3H11A, HACL2, AIFM2, SHFL, MRPS33, PLGRKT, NT5DC3, MYL12B, CHD3, DNAJB1, NAA50, ATP6V1A, ACBD3, AP5S1,
TRIM37, RNF224, SLIRP, ALKBH1, ITPK1, CCNC, LSMEM1, RMND5A, RILP, TMEM181, KYAT1, FBXL17, POLDIP3, SMIM20, TATDN1, NDUFB9, SEMA4G, RBM7, C11orf71, MARCHF2, PRIM1, MSANTD4, CSNK1A1, SLC25A24, SYNGR4,
CRKL, ZNF433, GANAB, CHCHD1, EXD1, CHP1, EPM2A, ATG2A, SDR39U1, TMCO6, RPS14, HNMT, CCDC120, CACFD1, PARP2, ZBTB40, THUMPD3, KIF26A, CPPED1, TWF2, DPP9, C1RL, HNRNPH1, AOPEP, TJP2,
NIPAL2, SHC1, CKS1B, PEX2, RPL27, RFX1, RIT1, EHMT1, MGAT1, MAF, ZC3HAV1, RGP1, GBA2, GPR137, ASXL1, VPS26C, STK11, SKIL, BCAS1, SNRPF, ZSWIM1, STYXL1, PDSS2, PCNA, CDS2,
HEATR6, TNS2, ZC2HC1C, ACYP1, PJA2, RANBP17, RBM19, TECPR1, OR9Q1, SMYD5, DMPK, MTA3, KCNG3, FBXO30, NEURL2, CTSA, USP16, TEX14, RAD51C, UROS, BCCIP, SULT1A4, SULT1A3, S100A10, FBXL19,
FXR1, PABPN1, FAM110A, GPR107, TMEM101, NUDT15, CHAF1A, NR2F2, ZBTB37, PPIL2, KBTBD2, THOC2, NFE2L2, GBA1, FAM185A, ZNF217, TMEM161B, THAP1, PPP6R3, ZNF823, LARS1, DENND4B, KCTD3, KREMEN1, KEAP1,
MED9, CLUH, STX18, PRSS22, TBX2, WDR74, STOML2, ESRRA, TPCN1, SCAF11, IQUB, AGT, GSTA4, URB1, S100A16, GRPEL1, ZNF513, ZFHX3, SUCLG1, CCNT1, WDR12, CARF, PHF10, CRIP1, ZNF839,
RBBP8NL, INTS7, DTL, SLC25A45, BFAR, ZBTB20, TPRKB, CDK11A, GSTO1, VRK2, TOMM7, ARL6IP1, ZMYND8, DDX5, FLOT1, DRC10, EIF2S1, ATP6V1D, SERPINB1, CBFA2T3, BAIAP2, NDUFA6, ARCN1, TRIOBP, ZNF268,
SIPA1, SCNM1, LYSMD1, WDR89, LPIN3, PRSS27, PIKFYVE, AHCY, SLC9A8, CRACR2B, USP32, PUS1, RBM43, MTIF2, PRPF4, CDC26, COX7A2, DNAJC27, RBBP5, BOLA3, ZNF785, RMDN1, IL13RA1, CASKIN2, DNAL1,
ZNF512B, DMAP1, ECI1, CCDC88C, RIN1, MICOS10-NBL1, MICOS10, HPCAL1, LANCL1, CPS1, SNRPE, SOAT2, ESYT3, SERP1, EIF2A, IFNGR1, NDUFB7, UNKL, UAP1, RPS8, CHKB, PKP2, DDIT4, FZD5, SEC61B,
RNFT1, ALG2, HEATR5A, DNAJC11, VWA7, SLC25A19, MPHOSPH8, RPL34, PLEC, MAP3K11, RAB5B, YEATS4, GDPGP1, CIB1, ABHD2, PRKACA, DZIP3, CIP2A, ACACA, COLEC12, USP9X, MOV10L1, UMAD1, TIMCC, CEP41,
PRICKLE4, FRS3, ZNF76, DCLRE1B, AK2, MTRNR2L9, PACSIN2, PCTP, HSD17B8, HEXA, RAB17, MRPL2, KLC4, UGGT1, P2RX6, TACO1, MRPL20, ADAP1, LSS, SIRT5, TCIRG1, SFXN5, LRG1, ECSIT, PITPNM1,
CACYBP, FAM193B, FKBP4, EIF2AK3, HK1, DNAAF2, TARP, DEDD, USP53, GRAMD1A, IDI1, INTS10, DENND4A, SUN2, ISG20, TRIQK, RABGEF1, SCRN3, CIRSR, BCL7B, PHACTR2, CD63, C8A, PRKAG2, CD274,
LIMS1, TMA7, CCDC51, RNF208, SLC33A2, TTC6, SORT1, FOXA1, SAXO2, EFL1, ZNF141, DOK7, MYORG, MBTPS1, AMZ1, WDR11, SLC19A2, SYCE3, UEVLD, WARS2, ALDH7A1, CDC25A, LAMTOR5, LOC100289561, DNAJA2,
GOLGA4, BCAM, NUCB1, MAN1C1, LRATD2, GBE1, COQ5, F2, DCK, SIRT4, TMBIM6, DNAAF11, SIVA1, HOMEZ, GRK6, SDHB, OXA1L, HINT3, NQO1, PSMD6, ZNF318, RBL2, NFXL1, SLC25A26, NDUFAF6,
DNPEP, TMEM255B, TRAPPC14, PAN2, ADCK1, SETD4, ESR1, RPL37, CSTB, RGS3, AADAT, TPR, TELO2, ODR4, AFF1, CDS1, SCAND1, PHF14, ATAT1, MLF2, PKM, BMP7, RNF139, NADK, OTULIN,
CHMP4B, BCL2L13, GSDMD, SFXN4, TRIB1, CDC14B, HMCES, IL1R1, HIGD1A, PFN1, STT3B, SLC16A3, TBL1X, MYZAP, GCOM1, FUT1, MIGA1, UBE2T, THEM4, NACC2, RUFY1, ZHX3, APOA5, WWP1, SYF2,
LYRM1, TPD52L2, CD46, ARMC2, DDIT3, ALDH3B2, NDUFS7, MLYCD, GRHL2, PRELID3B, GTPBP8, PCDH1, RGPD5, POU5F1, PNN, ZNF746, PA2G4, CDH18, EMC8, COX4I1, NUP62CL, DNAAF6, TMEM198, DIP2A, CHPF,
MFAP3L, IQSEC1, UPP1, YWHAG, STN1, SALL4, HABP2, CAST, CATSPER4, TNFRSF12A, NRDE2, SYNRG, CLN8, NR0B2, YAE1, BAD, ELOVL6, ZNF214, NLRP14, SULF1, AP4B1, EMC4, RBM8A, AXDND1, FAM107B,
CEP128, DHRS3, KPNA7, IRF9, APBB1IP, SKA1, ORAI3, GABPB1, ACAD9, AP1B1, BHLHE40, RTF2, TSPAN4, POLD1, LIME1, SSH3, PKIB, ARID5B, CTNNA1, TJP1, ACADM, PCYT2, GSE1, CCNP, GATAD2A,
SPATA1, RFESD, GNG5, KIAA0319, C1QTNF9, CRTC2, POM121, VPS54, POLRMT, BORCS5, MAP1LC3B2, KLC1, KATNA1, MATR3, WRAP53, TP53, SCARB1, PHLDB1, PRR7, ALDH3A2, PNISR, ZNF225, FAHD2A, CASD1, ZNF441,
COMMD3-BMI1, COMMD3, UQCRQ, GDF9, BPNT2, TRMT61B, FUBP3, PCCA, DMRT2, ASNSD1, ASDURF, LPCAT3, UPRT, CA2, AGXT, RHBDD1, MRPS16, CDKN2D, TUBD1, RPS6KB1, PPP1R15B, HBP1, TMEM254, ZWILCH, RPL4,
PEX16, RBM25, ZNF302, WDHD1, SOCS4, ETFDH, COX6C, C4orf46, IRF2BPL, SEMA4B, C16orf86, PACRGL, COMT, RAB37, NUP42, RPS19, TP53INP1, TTC39A, DNM1, ZNRF1, SMAD3, NUDT3, ASAH1, TMPRSS6, CBLL1,
PRKCZ, CDK13, FAAP24, CEP89, GRB7, WDR13, OSGIN2, MTFR1L, RBM15, CA4, KGD4, INPP4B, UTP3, TBCD, CCDC6, TLN1, GCDH, TBC1D1, KATNBL1, RGPD8, SLC51B, NFE2, CSRP1, ZFYVE21, XRCC3,
PRR5, CDC42SE1, FADS3, PDE12, ZNF747, USP31, SYBU, STAB1, SHBG, C2CD2, NDUFA2, IK, GPT, CGN, CDC73, PRLR, THBS1, SBNO2, SCRN2, CHCHD3, DBN1, MAPK8, IGSF3, SERPINB6, ZNF451,
PPCDC, CCDC43, SREBF2, MACROH2A1, LAS1L, CTSZ, CRK, CYP1A1, TTI2, ZC3H15, MCF2L, MEST, OGDH, N4BP2L1, PLK2, MTLN, PHF12, TTF2, SLC7A8, LGR6, PDCD6, ZNG1E, RBM18, MRRF, PKP4,
SLC25A53, OTUD7B, CLK3, SOX13, BMPR1A, C2, TAGLN2, NIPSNAP2, MANEA, WASHC5, NSMCE2, NUDT5, CDC123, DGKD, CCNL1, PCBP2, MPHOSPH10, MCEE, BORCS7, ABCA2, RUNX1T1, CASP9, ATXN7, PPP1R21, LIMA1,
LCMT2, MAPDA, PRSS23, MLST8, SH2B3, LYL1, SEMA3B, SYVN1, TEF, TRIM62, NFATC4, TIMM44, METTL3, EID2, CLTA, ZMAT1, SLC25A13, UBC, HERC1, EMSY, APOLD1, TOB2, ACBD4, STK11IP, DDA1,
TANK, PTK2B, BOLA2, RMND1, DCPH1, HTRA2, NOLC1, CIZ1, BCAP29, ZNF397, USP3, KIAA1217, PTPN12, HSPA5, CCL26, GM2A, ERCC1, FKBP5, TET3, VMAC, NDUFA11, BRIP1, BLTP3B, MRPS31, WBP4,
THOC7, ELF1, TTC33, MFAP4, MON1A, GADD45A, TSLIG3B, TMEM53, IFT38, ARMH1, TXNDC11, KDM5A, DUSP3, CCDC77, PCK1, ZFPM1, SDHAF3, LAPTM4A, ZNF529, LRRC49, LAMC1, ZNF572, CYP4F8, SEMA5B, SLX9
